patterned macular dystrophy 2
Homo sapiens, Rat Genome Database disease ontology annotations

A patterned macular dystrophy characterized by bilateral accumulation of pigmented or yellowish material at the level of the retinal pigment epithelium in lesions that resemble the wings of a butterfly that has material basis in heterozygous mutation in the CTNNA1 gene on chromosome 5q31.

Identifier: DOID:0060864
Synonyms: butterfly-shaped pigmentary macular dystrophy 2; butterfly-shaped pigmentary maculary dystrophy 2; MDPT2
Parent terms: is a patterned macular dystrophy
Evidence codes: IAGP association of genotype and phenotype; ISS sequence or structural similarity

Genes annotated directly (1):
- CTNNA1 (catenin alpha 1): IAGP from ClinVar; IAGP from OMIM; IAGP from ClinVar PMID:25741868; 3 more
